hyperpituitarism
Homo sapiens, Harmonizome dataset GWASdb SNP-Phenotype Associations

Link: http://jjwanglab.org/gwasdb/gwasdb2/gwasdb2/go_trait/HP:0010514
Set type: phenotype
Association: gene-phenotype associations by manual GWAS curation
Measurement: genetic association by data aggregation from genome-wide association and other genetic association studies

Genes (21):
- CYP19A1 (cytochrome P450 family 19 subfamily A member 1)
- MPDU1 (mannose-P-dolichol utilization defect 1)
- SENP3 (SUMO specific peptidase 3)
- GYS1 (glycogen synthase 1)
- IL1R2 (interleukin 1 receptor type 2)
- SYNE3 (spectrin repeat containing nuclear envelope family member 3)
- GLDN (gliomedin)
- ADGB (androglobin)
- NR6A1 (nuclear receptor subfamily 6 group A member 1)
- MAST4 (microtubule associated serine/threonine kinase family member 4)
- CUBN (cubilin)
- ARMC9 (armadillo repeat containing 9)
- ZFPM1 (zinc finger protein, FOG family member 1)
- SLC2A5 (solute carrier family 2 member 5)
- CYP2R1 (cytochrome P450 family 2 subfamily R member 1)
- UGT1A10 (UDP glucuronosyltransferase family 1 member A10)
- HTR4 (5-hydroxytryptamine receptor 4)
- ARHGAP24 (Rho GTPase activating protein 24)
- CACNA2D1 (calcium voltage-gated channel auxiliary subunit alpha2delta 1)
- UPK1B (uroplakin 1B)
- AMPH (amphiphysin)
